GO term: inductive cell-cell signaling
Species: Arabidopsis thaliana
Database: Gene Ontology annotations
Description: Signaling at short range between cells of different ancestry and developmental potential that results in one cell or group of cells effecting a developmental change in the other. This is often done by secretion of proteins by one cell which affects the neighboring cells and causes them to adopt a certain fate.
Identifier: GO:0031129
Synonyms: inductive cell-cell signalling
Parent terms: is a developmental induction
Aspect: biological process
Evidence codes: IMP mutant phenotype

Genes annotated directly (1):
- AN (NAD(P)-binding Rossmann-fold superfamily protein): involved in, IMP PMID:19843316
